# protease binding

Organism: Sus scrofa
Source: Gene Ontology annotations
Aspect: molecular function
Evidence codes: IBA biological aspect of ancestor; IEA electronic annotation; ISS sequence or structural similarity

Binding to a protease or a peptidase.

Genes annotated directly (7):
- VWF (von Willebrand factor): enables, IEA; ISS
- DPP4 (dipeptidyl peptidase 4): enables, ISS; IEA
- FLOT2 (flotillin 2): enables, IBA
- FLOT1 (flotillin 1): enables, IBA; IEA
- NFRKB (nuclear factor related to kappaB binding protein): enables, IBA; IEA
- PZP: enables, IBA
- A2M (alpha-2-macroglobulin): enables, IBA; IEA

Genes annotated directly: enables, IEA (56):
ADAMTS4, ADAMTSL4, ATP9A, BDKRB2, BIN1, BRCA2, CDK5R1, CFLAR, CHL1, COL1A1, COMP, CRADD, CST7, CSTB, DVL3, ELANE, F2RL1, F2RL3, F3, FAM20C, FAP, FN1, FURIN, INS, INSL3,
ITGA3, ITGAV, ITGB1, ITGB3, KDSR, LOC110261633, LOC110261636, LOC110261637, LONP2, MALT1, MIF, NTRK2, PINK1, POLG, PSAP, RNF139, RYR1, SELL, SERPINA5, SERPINB13, SERPINB9, SERPINE1, SLC2A13, SRI, THAP5,
THBS1, TNF, TNFAIP3, TRIP4, TWNK, TYSND1

Further genes annotated to more specific terms (15):
AMFR, BAG6, BFAR, CASP16, LCOR, MARCHF6, RAD23A, RIOK3, RIPK2, SART3, SELENOS, SPATA2, SYVN1, TIFAB, VCP

Identifier: GO:0002020
Parent terms: is a enzyme binding
Child terms with annotated genes: caspase binding (4); ubiquitin-specific protease binding (11)
